microRNA set: lactic acid secretion (GO:0046722)
Species: Mus musculus
Database: miEAA, GO Annotations indirect mature

microRNAs (5):
mmu-let-7c-5p, mmu-miR-122-5p, mmu-miR-449a-5p, mmu-miR-451a, mmu-miR-709
